# abnormal lung vasculature morphology

Organism: Mus musculus
Source: Mouse Genome Informatics, Mammalian Phenotype annotations of single-gene genotypes

any structural anomaly of the blood vessels of the lung

Genes whose perturbation gives this phenotype (51):
- Gucy1a1 (guanylate cyclase 1, soluble, alpha 1): Gucy1a1<tm1.1Brou>/Gucy1a1<tm1.1Brou> PMID:17679618
- Dhcr7 (7-dehydrocholesterol reductase): Dhcr7<tm1Gst>/Dhcr7<tm1Gst> PMID:15005800
- Mgp (matrix Gla protein): Mgp<tm1Kry>/Mgp<tm1Kry> PMID:21765215
- Trip11 (thyroid hormone receptor interactor 11): Trip11<Gt(AJ0490)Wtsi>/Trip11<Gt(AJ0490)Wtsi> PMID:19112494
- Foxm1 (forkhead box M1): Foxm1<tm1.1Rhc>/Foxm1<tm1.1Rhc> PMID:15817462
- Errfi1 (ERBB receptor feedback inhibitor 1): Errfi1<tm1.1Jwj>/Errfi1<tm1.1Jwj> PMID:19710174
- Wnt7b (WNT family member 7B): Wnt7b<tm1Eem>/Wnt7b<tm1Eem> PMID:12361974
- Npc1 (NPC intracellular cholesterol transporter 1): Npc1<m1N>/Npc1<m1N> PMID:23843985
- Git1 (GIT ArfGAP 1): Git1<tm1Bcb>/Git1<tm1Bcb> PMID:19273721
- Aggf1 (angiogenic factor with G patch and FHA domains 1): Aggf1<Gt(PT036)Byg>/Aggf1<+> PMID:27522498
- Gata4 (GATA binding protein 4): Gata4<tm1.2Wtp>/Gata4<+> PMID:17069789
- Tcf21 (transcription factor 21): Tcf21<tm1Jrt>/Tcf21<tm1Jrt> PMID:10572052
- Fras1 (Fraser extracellular matrix complex subunit 1): Fras1<tm1Chpk>/Fras1<tm1Chpk> PMID:15623520
- Foxf1 (forkhead box F1): Foxf1<tm1Rhc>/Foxf1<+> PMID:11437453; Foxf1<tm1Rhc>/Foxf1<+> PMID:11943666; Foxf1<em1Vvk>/Foxf1<+> PMID:31199666
- Tomm5 (translocase of outer mitochondrial membrane 5): Tomm5<Gt(OST44663)Lex>/Tomm5<Gt(OST44663)Lex> PMID:22688586
- Fbn1 (fibrillin 1): Fbn1<tm1Rmz>/Fbn1<tm1Rmz> PMID:9326947
- Epas1 (endothelial PAS domain protein 1): Epas1<tm1Pec>/Epas1<tm1Pec> PMID:12053176
- Cavin1 (caveolae associated 1): Cavin1<tm1Pfp>/Cavin1<tm1Pfp> PMID:23652019; Cavin1<tm1Pfp>/Cavin1<tm1Pfp> PMID:24303100
- hph1 (hyperphenylalaninemia 1): hph1/hph1 PMID:15824199
- Ada (adenosine deaminase): Ada<tm1Mw>/Ada<tm1Mw> PMID:23855769
- Mapk8ip3 (mitogen-activated protein kinase 8 interacting protein 3): Mapk8ip3<tm1Plhn>/Mapk8ip3<tm1Plhn> PMID:18324732
- Slc2a10 (solute carrier family 2 (facilitated glucose transporter), member 10): Slc2a10<G128E>/Slc2a10<G128E> PMID:19028722
- Fendrr (Foxf1 adjacent non-coding developmental regulatory RNA): Fendrr<tm1Vlcg>/Fendrr<tm1Vlcg> PMID:24381249
- Plxnd1 (plexin D1): Plxnd1<em1Zho>/Plxnd1<em1Zho> PMID:34791216
- Cavin2 (caveolae associated 2): Cavin2<tm1(KOMP)Vlcg>/Cavin2<tm1(KOMP)Vlcg> PMID:23652019
- Rspo2 (R-spondin 2): Rspo2<tm1Nuv>/Rspo2<tm1Nuv> PMID:17904116
- S100a1 (S100 calcium binding protein A1): S100a1<tm1Jhh>/S100a1<tm1Jhh> PMID:25395393
- Fgf18 (fibroblast growth factor 18): Fgf18<tm1Sjt>/Fgf18<tm1Sjt> PMID:15336546
- Bmpr2 (bone morphogenetic protein receptor type 2): Bmpr2<tm1Kmi>/Bmpr2<+> PMID:15286002; Bmpr2<tm1Kmi>/Bmpr2<+> PMID:16027259
- Creb1 (cAMP responsive element binding protein 1): Creb1<tm3.1Gsc>/Creb1<tm3.1Gsc> PMID:21408140
- Sftpc (surfactant associated protein C): Sftpc<tm1Swg>/Sftpc<tm1Swg> PMID:12519727
- Vip (vasoactive intestinal polypeptide): Vip<tm1Clw>/Vip<tm1Clw> PMID:17309917
- Cav1 (caveolin 1, caveolae protein): Cav1<tm1Mls>/Cav1<tm1Mls> PMID:23652019
- Wwtr1 (WW domain containing transcription regulator 1): Wwtr1<tm1Hku>/Wwtr1<tm1Hku> PMID:19498055
- Tgfb3 (transforming growth factor, beta 3): Tgfb3<tm1Jhg>/Tgfb3<tm1Jhg> PMID:10600892
- Thbs1 (thrombospondin 1): Thbs1<tm1Hyn>/Thbs1<tm1Hyn> PMID:9657149
- Npc2 (NPC intracellular cholesterol transporter 2): Npc2<tm1Plob>/Npc2<tm1Plob> PMID:23843985
- Wnt2 (WNT family member 2): Wnt2<tm1.1(rtTA)Eem>/Wnt2<tm1.1(rtTA)Eem> PMID:19686689
- Nos3 (nitric oxide synthase 3, endothelial cell): Nos3<tm1Unc>/Nos3<tm1Unc> PMID:15016731; Nos3<tm1Plh>/Nos3<tm1Plh> PMID:12588707
- Tnni3 (troponin I, cardiac 3): Tnni3<tm1Jww>/Tnni3<tm1Jww> PMID:9915769
- Prrx1 (paired related homeobox 1): Prrx1<tm1Jfm>/Prrx1<tm1Jfm> PMID:15117820
- Nkx2-1 (NK2 homeobox 1): Nkx2-1<tm1Jaw>/Nkx2-1<tm1Jaw> PMID:12829717
- Tmem132a (transmembrane protein 132A): Tmem132a<tm1a(KOMP)Wtsi>/Tmem132a<tm1a(KOMP)Wtsi> PMID:39385148
- Smad9 (SMAD family member 9): Smad9<tm3Jfm>/Smad9<tm3Jfm> PMID:19419974
- Lfng (LFNG O-fucosylpeptide 3-beta-N-acetylglucosaminyltransferase): Lfng<tm1.2Egan>/Lfng<tm1.2Egan> PMID:19897741
- Adam17 (a disintegrin and metallopeptidase domain 17): Adam17<tm1Imx>/Adam17<tm1Imx> PMID:11254358
- Nol3 (nucleolar protein 3 (apoptosis repressor with CARD domain)): Nol3<tm1.1Rnkt>/Nol3<tm1.1Rnkt> PMID:22082675
- Adora2a (adenosine A2a receptor): Adora2a<tm1Jfc>/Adora2a<tm1Jfc> PMID:20938208
- Shh (sonic hedgehog signaling molecule): Shh<tm1Amc>/Shh<tm1Amc> PMID:9768363
- Lpl (lipoprotein lipase): Lpl<tm1Bres>/Lpl<tm1Bres> PMID:8675619
- Npas3 (neuronal PAS domain protein 3): Npas3<tm1Mesu>/Npas3<+> PMID:19581591

Further genes annotated to more specific terms (32):
Abca12 Abca3 Ace2 Adipoq b2b1117Clo b2b1941Clo Bag5 Cxcl16 Dnm1l Dync2h1 Epha3 Fuz Gbe1 Gys1 Hey2 Kif15 Mecom Morf4l1 Pdlim7 Pecam1 Pikfyve Plvap Pnpla2 Ptger4 Rap1gds1
Rarb Runx2 Slit3 Tfap2b Tmem38b Vegfa Wfdc2

Identifier: MP:0004007
Parent terms: is a abnormal lung morphology; is a abnormal blood vessel morphology
Child terms with annotated genes: abnormal pulmonary endothelial cell surface (5); pulmonary vascular congestion (24); aorta pulmonary collateral arteries (7)
